# PMC6291505 F1

Organism: Homo sapiens
Source: Enrichr library PFOCR Pathways 2023
Set type: genes read from a pathway figure of a published paper
Resource: https://pfocr.wikipathways.org/

Genes (11):
CDH1, TMEM14A, GSK3B, SMAD2, TMEM158, TRF, TMEM97, TF, SMAD4, SMAD3, TMEM88

Study: PMC6291505
